regulation of release of cytochrome c from mitochondria (GO:0090199)
Mus musculus, miEAA, GO Annotations indirect mature

microRNAs (1):
- mmu-miR-9-5p
